Organism: Homo sapiens
Source: ChEA3 tissue library, all tissues
Content: genes co-expressed with the factor in samples of this tissue

Co-expressed genes (300):
EYA2, TSPY4, TSPY1, TSPY3, TSPY9, IGLV2-8, CSMD2, IGHE, TSPY8, TSPY10, THSD7B, IGLC2, PHOX2B, PAGE2, CDH24, ST6GAL1, DACH1, TRIT1, TEX101, PAGE2B, ARHGEF34P, TSPAN18, DLG3, DLL1, CELSR3,
TSPY2, OTUD5, ARHGEF5, RLF, TNFRSF17, DAZ4, FRAT2, IL6R, XKR7, RP11-49P4.7, LRRN1, ADAP1, MAGEB1, RP3-336K20__B.2, RP11-267J23.4, PHKA1P1, SALL2, IGFBPL1, RCOR2, DRD2, HES6, LILRA1, CHD7, SLC46A2, SBK1,
VANGL2, MAGEA1, LRRC37A4P, FAM197Y8, LARP1P1, DISP3, GRIK3, VIRMA, PCDHB2, UNC119, FGL2, MDGA1, ARID3B, BASP1P1, SHD, MPEG1, TMEM179, PRR36, MARCKSL1, FCN1, ARRB2, UNC5A, KDM1A, ALPL, ZNF710,
NEUROG1, SSBP3, TXNDC5, SRCAP, CKB, DBX1, RNF44, DLL3, PTPRS, RP11-95J11.1, YLPM1, RP11-958N24.1, ARID1A, FXYD4, PBX2, CLDN6, SRRM4, RCC2, H3-3A, SP7, NUP210, CTSS, ZNF268, CD1D, LRRC25,
IFT27, CBLN1, HLA-V, AUTS2, NFAM1, LFNG, ZNF618, CLEC7A, TBCD, ARAP3, COTL1, PLBD1, POU5F1, TCF12, CFP, GLDC, DVL3, SDC1, NIPSNAP1, WNK2, SIRPB1, NADK, ELOA3DP, SMARCA4, TENT5B,
EFS, OAZ2, FGR, SLC7A3, ELOA3P, ILF3, RPL31P47, KRTAP5-10, ITGAM, TBC1D14, FLOT2, CECR2, CD300LB, HCFC1, KCNQ2, TLX3, DPYSL3, THEMIS2, EPHB1, CCR2, SLC4A11, FAM220CP, WDTC1, KDELR1, NLRC4,
NCF2, HCK, PBX3, LPAR2, CBX1, PTOV1, PRRC2B, PCBP4, ASCL1, ZNF423, ADAMTS8, HMGB3, RASSF6, SIRPB2, CTAG2, GLT1D1, KNOP1P2, ZDHHC18, FPR1, SETD5, MYO1F, EXTL3, PHF21B, APOBR, SYNGAP1,
RND2, UPK2, KLHDC10, CRMP1, GRM2, ROBO1, TLR8, CRACD, ZBTB34, SMARCC1, SPSB4, ZNF48, F11R, PLCB2, DCHS1, P2RY13, KDM3B, FNBP1L, MAP6, TP53I11, CSF2RB, PLXNA1, GRIN2D, PGD, PYGO2,
USP49, ULK1, TET3, ADGRL1, PPT1, KLHL29, NKAIN1, ORC1, NBEAL2, TUNAR, KDM2B, IGFBP2, ZGLP1, ADA2, RP11-481N16.1, MDK, PHAF1, SIGLEC14, RP5-890O15.3, MACROH2A2, MYOC, LILRB3, ITGAX, ZNF592, AOC2,
ZNF585B, FGF10, TIMM8BP2, RP11-777B9.5, RASGRP4, EP300, SH3BP2, VSIR, TMPRSS3, FIGNL2, AOAH, SELPLG, TET1, SMARCD1, MAML3, SLC45A4, POU2AF1, CD24, DUS4L, PRMT2IP, RP4-669L17.8, HNRNPK, KLHDC8A, AC116050.1, TUBB2B,
PKD1P5, DPYSL4, ARAP1, CARHSP1, SH3BP1, COL9A2, MRPL10, RP11-5A19.5, ALOX5, CHTF8, SLC6A6, KCNJ6, DOLPP1, WASH5P, MAPK7, TMEFF1, RP11-265D19.6, MTCL2, LIN28A, CAP1, CDC42EP4, FMR1NB, FAM157A, VASP, VASH1,
NHLH1, MAGEC1, ANK2, SP8, AMPH, DPYSL5, TNFRSF10C, ZNF462, ADD2, CHD4, FRAT1, RHBDL3, FBXO46, UPK1A, CXCR1, NNAT, CHRNA3, TSPAN11, ARHGAP33, PRR14L, RPL13P, EFNA4, RBM14, SH2B2, POU2F2

Transcription factor: MYCL (MYCL proto-oncogene, bHLH transcription factor)
